Disease: anorexia nervosa
Species: Xenopus laevis
Database: Alliance of Genome Resources disease annotations
Description: An eating disorder characterized by refusal to maintain a healthy body weight, and an obsessive fear of gaining weight due to a distorted self image.
Identifier: DOID:8689
Synonyms: AN; ANON
Parent terms: is a eating disorder
Evidence codes: IEA electronic annotation

Associated genes (5):
- akap6.L (A-kinase anchoring protein 6 L homeolog): implicated via orthology, IEA based on AKAP6 (Hsa)
- akap6.S (A-kinase anchoring protein 6 S homeolog): implicated via orthology, IEA based on AKAP6 (Hsa)
- igfals.L (insulin like growth factor binding protein acid labile subunit L homeolog): marker via orthology, IEA based on IGFALS (Hsa)
- nr3c1.L (nuclear receptor subfamily 3 group C member 1 L homeolog): implicated via orthology, IEA based on NR3C1 (Hsa)
- nr3c1.S (nuclear receptor subfamily 3 group C member 1 S homeolog): implicated via orthology, IEA based on NR3C1 (Hsa)
